Gap junction alpha-1 protein (GJA1)
Therapeutic Target Database, clinical trial target

Gene: GJA1
Synonyms: Gap junction 43 kDa heart protein; GJAL; Cx43; Connexin-43; Connexin 43
Class: Gap junction-forming connexin
Function: A gap junction consists of a cluster of closely packed pairs of transmembrane channels, the connexons, through which materials of low MW diffuse from one cell to a neighboring cell. May play a critical role in the physiology of hearing by participating in the recycling of potassium to the cochlear endolymph. Negative regulator of bladder functional capacity: acts by enhancing intercellular electrical and chemical transmission, thus sensitizing bladder muscles to cholinergic neural stimuli and causing them to contract. May play a role in cell growth inhibition through the regulation of NOV expression and localization. Plays an essential role in gap junction communication in the ventricles. Gap junction protein that acts as a regulator of bladder capacity.

Drugs by highest clinical status
Phase 3: Granexin gel (modulator); Act1 (modulator)
Phase 2: HCB1019
Phase 1/2: ALMB-0168
Phase 1: ALMB-0166
Investigative: octanol (inhibitor)
